intrinsic apoptotic pathway
Rattus norvegicus, Rat Genome Database Pathway Ontology annotations

The apoptotic pathway involving organelles, primarily the mitochondrion and endoplasmic reticulum (ER), and involving the pro- and anti-apoptotic members of the Bcl family of proteins, cytochrome C, formation of the apoptosome and activation of caspases.

Identifier: PW:0000104
Parent terms: is a apoptotic cell death pathway
Evidence codes: IDA direct assay; IEP expression pattern; IMP mutant phenotype; ISO sequence orthology; ISS sequence or structural similarity; TAS traceable author statement

Genes annotated directly (30):
- Bik (BCL2-interacting killer): ISO PMID:19641503
- Bax_v1: ISS PMID:15632274
- Bnip1 (BCL2 interacting protein 1): IEP PMID:12714334; ISO PMID:19641503
- Bok (BCL2 family apoptosis regulator BOK): IDA PMID:9356461; ISO PMID:17322918
- Bad (BCL2-associated agonist of cell death): ISO PMID:15632274; ISO PMID:19641503; ISS PMID:15632274
- Pmaip1 (phorbol-12-myristate-13-acetate-induced protein 1): IEP PMID:18959742; ISO PMID:19641503
- Bmf (Bcl2 modifying factor): ISO PMID:19641503
- Casp7 (caspase 7): ISO PMID:17082813
- Cycs (cytochrome c, somatic): IEP PMID:18931364; IMP PMID:18817839
- Bak1 (BCL2-antagonist/killer 1): IMP PMID:18817839; ISO PMID:17322918
- Bax_v2: ISS PMID:15632274
- Bnip3l (BCL2 interacting protein 3 like): ISO PMID:19641503
- Apaf1 (apoptotic peptidase activating factor 1): IEP PMID:18931364
- Bcl2l1 (Bcl2-like 1): IEP PMID:18959742; ISO PMID:15632274; ISO PMID:17322918
- Bcl2l11 (Bcl2-like 11): ISO PMID:19641503
- Bnip3 (BCL2 interacting protein 3): TAS PMID:14972662; ISO PMID:19641503
- Casp3 (caspase 3): IEP PMID:18931364; IMP PMID:17869439; IMP PMID:18090083; 2 more
- Mcl1 (MCL1 apoptosis regulator, BCL2 family member): IDA PMID:9356461; ISO PMID:17322918
- Bcl2a1 (BCL2-related protein A1): ISO PMID:17322918
- Xiap (X-linked inhibitor of apoptosis): IMP PMID:17869439
- Hrk (harakiri, BCL2 interacting protein): IMP PMID:10075695; IMP PMID:17428807; ISO PMID:19641503
- Bid (BH3 interacting domain death agonist): IEP PMID:18090083; IEP PMID:18931364; ISO PMID:19641503
- Bcl2 (BCL2, apoptosis regulator): IEP PMID:18931364; IEP PMID:18959742; ISO PMID:15632274; 1 more
- Bcl2l10 (Bcl2-like 10): ISO PMID:17322918
- Casp9 (caspase 9): IEP PMID:18931364; IMP PMID:17869439; IMP PMID:18090083; 2 more
- Fas (Fas cell surface death receptor): IEP PMID:17195944
- Bax (BCL2 associated X, apoptosis regulator): IEP PMID:18931364; IEP PMID:18959742; IMP PMID:18817839; 2 more
- Bcl2l2 (Bcl2-like 2): IMP PMID:18817839; ISO PMID:17322918
- Bbc3 (Bcl-2 binding component 3): IDA PMID:19095966; ISO PMID:19641503
- Htra2 (HtrA serine peptidase 2): IMP PMID:16978742
